microRNA set: UGCAUAG
Species: Rattus norvegicus
Database: miEAA, miRBase Seed family mature

microRNAs (1):
- rno-miR-153-3p
